Organism: Rattus norvegicus
Source: Gene Ontology annotations
Aspect: molecular function
Evidence codes: IDA direct assay; ISO sequence orthology

Genes annotated directly (2):
- Il12rb2: enables, IDA PMID:24847323
- Il12rb1: contributes to, ISO

GO term: interleukin-12 receptor activity
Combining with interleukin-12 and transmitting the signal from one side of the membrane to the other to initiate a change in cell activity.
Identifier: GO:0016517
Synonyms: IL-12 receptor activity; IL-12R
Parent terms: is a cytokine receptor activity
